negative regulation of stem cell population maintenance
Danio rerio, Gene Ontology annotations

Any process that stops, prevents or reduces the frequency, rate or extent of stem cell population maintenance.

Identifier: GO:1902455
Synonyms: down regulation of stem cell maintenance; down-regulation of stem cell maintenance; downregulation of stem cell maintenance
Parent terms: is a negative regulation of developmental process; is a negative regulation of multicellular organismal process; is a regulation of stem cell population maintenance
Regulates: negatively regulates stem cell population maintenance
Aspect: biological process
Evidence codes: ISS sequence or structural similarity

Genes annotated directly (2):
- loxl2b (lysyl oxidase like 2b): involved in, ISS
- loxl2a (lysyl oxidase like 2a): involved in, ISS
